Organism: Danio rerio
Source: Gene Ontology annotations
Aspect: molecular function
Evidence codes: IBA biological aspect of ancestor; IEA electronic annotation; ISS sequence or structural similarity

Genes annotated directly (5):
- selenot2 (selenoprotein T, 2): enables, IBA
- nxn (nucleoredoxin): enables, IEA; IBA
- txnrd2.2 (thioredoxin reductase 2, tandem duplicate 2): enables, IEA
- selenot1a (selenoprotein T, 1a): enables, IEA; ISS; IBA
- txnrd3 (thioredoxin reductase 3): enables, IEA; IBA

GO term: thioredoxin-disulfide reductase (NADPH) activity
Catalysis of the reaction: thioredoxin-dithiol + NADP+ = thioredoxin-disulfide + H+ + NADPH.
Identifier: GO:0004791
Synonyms: NADPH:oxidized thioredoxin oxidoreductase activity; thioredoxin reductase (NADPH) activity; thioredoxin-disulfide reductase (NADP) activity
Parent terms: is a antioxidant activity; is a protein-disulfide reductase [NAD(P)H] activity
